Organism: Mus musculus
Source: miEAA, GO Annotations indirect mature

microRNAs (11):
- mmu-miR-30e-5p
- mmu-miR-466f-3p
- mmu-miR-410-3p
- mmu-miR-669f-3p
- mmu-miR-374b-5p
- mmu-miR-369-3p
- mmu-miR-344e-3p
- mmu-miR-467f
- mmu-miR-344d-3p
- mmu-miR-324-3p
- mmu-miR-124-3p

microRNA set: negative regulation of endoplasmic reticulum stress-induced eIF2 alpha phosphorylation (GO:1903912)
